# plant epidermis development

Organism: Arabidopsis thaliana
Source: Gene Ontology annotations
Aspect: biological process
Evidence codes: IBA biological aspect of ancestor; IEA electronic annotation; IMP mutant phenotype

The process whose specific outcome is the progression of the plant epidermis over time, from its formation to the mature structure.

Genes annotated directly (4):
- ALE1 (PA-domain containing subtilase family protein): acts upstream of or within, IMP PMID:11731449 | involved in, IBA
- ALE2 (Protein kinase superfamily protein): acts upstream of or within, IMP PMID:17376810
- JKD (C2H2-like zinc finger protein): acts upstream of or within, IMP PMID:20356954
- HDA18 (histone deacetylase of the RPD3/HDA1 superfamily 18): acts upstream of or within, IMP PMID:16176989

Genes annotated directly: involved in, IEA (9):
AT1G76880, CPC, CPL3, ETC1, GT2, GTL1, MYB0, MYB23, MYB66

Further genes annotated to more specific terms (290):
ABCB4, ABIL1, ABIL3, ACT1, ACT11, ACT12, ACT2, ACT3, ACT4, ACT7, ACT8, AGD1, AGL16, AGP14, AGY1, AL6, AN, ANL2, ARAC5, ARP2, ASF1B, AT1G01910, AT1G19835, AT1G24620, AT1G27695,
AT1G48550, AT1G68360, AT1G71410, AT1G71866, AT1G74800, AT1G80133, AT2G01060, AT2G16630, AT2G18840, AT2G38070, AT2G41970, AT2G42100, AT2G42170, AT2G46600, AT2G46810, AT3G01730, AT3G02242, AT3G04850, AT3G06440, AT3G11600, AT3G13898, AT3G43960, AT3G56930, AT3G57630, AT3G61950,
AT4G01460, AT4G16444, AT4G17810, AT4G21060, AT4G30260, AT4G31170, AT4G31230, AT4G35987, AT4G37810, AT5G06270, AT5G10310, AT5G10890, AT5G12350, AT5G19420, AT5G41950, AT5G42140, AT5G45190, AT5G49680, AT5G51310, AT5G61350, AT5G63220, AT5G65530, AT5G65590, ATB' GAMMA, ATBRXL2,
ATCSLB05, AtHB23, ATMYC1, ATN1, AUX1, BASL, BHLH32, BIN2, BIN4, BLI, BLT, BRK1, BST1, CDC2, CDKB1;1, CDKB1;2, CER10, CHAL, CIPK13, CIPK18, CKX6, CLL1, CLL2, CML42, COW1,
CPR5, CRK, CSLD2, CYCA2;3, CYCA2;4, CYCD3;1, CYCD3;2, CYCD3;3, CYCD4;1, CYCD4;2, CYCD6;1, CYCT1;4, CYSC1, D6PK, DFB, DIS1, DIS2, DL1, DL3, E2F1, EDM2, EGL3, EIN2, ELC, EMB3011,
ENO1, EPF1, EPF2, ER, ERH3, ERL1, ERL2, ETC2, EXPA7, FAS1, FAS2, FLP, FMA, FZR2, GAUT10, GAUT11, GCP2, GCS1, GEM, GIS, GIS2, GL3, GN, GRL, HAM1,
HAM2, HAM3, HB16, HDG11, HDG12, HDG2, HKL1, IBM1, IBR1, IBR10, IBR3, ICE1, IQD19, KAK, KINESIN-13A, KT1, LRL1, LRL2, LRL3, LRX1, maMYB, MAP18, MOP10, MRH1, MRH2,
MRH6, MSI1, MUTE, MYA1, MYA2, MYB100, MYB106, MYB22, MYB5, MYB80, MYB82, MYB88, MYC2, MYC3, MYC4, NRAMP2, NRPB3, P4H13, P4H2, P4H5, PEL3, PEN3, PFK3, PFT1, PHYB,
PI-4KBETA1, PI-4KBETA2, PID, PIN3, PIN6, PIP2;4, PIP5K3, PIR121, PME3, POM1, PP2C5, PRAF1, PRP3, RAC3, RBR1, RHD1, RHD2, RHD3, RHD4, RHD6, RHL1, RHS13, RHS8, RLP48, ROP2,
ROPGEF11, ROPGEF4, RPN10, RPS13A, RRA1, RRA2, RRA3, RSH2, RSH3, RSL1, RSL2, RSL4, RTFL18, SCAR2, SCD1, SCN1, SCRM2, SDD1, SFR6, SGA2, SHV2, SHV3, SIM, SKD1, SOL1,
SOS4, SPCH, SPI, STI, STOMAGEN, SVB, TCL1, TCL2, TCTP, TCX2, TMM, TNO1, TOP6B, TOPP8, TOPP9, TRY, TSO1, TT8, TTG1, TUBG1, UBC35, UBC36, UBP14, UTr7, UVI4,
VLN4, VTI13, WRKY75, WVD2, XEG113, XIB, XIG, XIH, XIK, XXT5, YDA, ZFP5, ZFP6, ZFP8, ZWI

Identifier: GO:0090558
Parent terms: is a plant gross anatomical part developmental process
Child terms with annotated genes: trichome differentiation (83); root epidermal cell differentiation (158); stomatal complex development (72); socket cell differentiation (1); plant epidermis morphogenesis (101)
